carnitine transmembrane transport
Drosophila melanogaster, Gene Ontology annotations

The directed movement of carnitine across a membrane.

Identifier: GO:1902603
Parent terms: is a carnitine transport; is a transmembrane transport
Aspect: biological process
Evidence codes: IBA biological aspect of ancestor; IEA electronic annotation; ISS sequence or structural similarity

Genes annotated directly (3):
- colt (congested-like trachea): involved in, ISS; IBA
- CG6126 (uncharacterized protein): involved in, IEA
- MME1 (Mitochondrial Magnesium Exporter 1): involved in, IBA
